Organism: Homo sapiens
Source: miEAA, GO Annotations indirect mature

microRNAs (69):
hsa-miR-6507-5p, hsa-miR-190a-3p, hsa-miR-550a-3p, hsa-miR-4763-3p, hsa-let-7c-5p, hsa-miR-6808-5p, hsa-miR-5011-5p, hsa-miR-578, hsa-miR-192-5p, hsa-miR-30b-5p, hsa-miR-887-5p, hsa-miR-6893-5p, hsa-miR-4506, hsa-miR-514a-5p, hsa-let-7d-5p, hsa-let-7a-5p, hsa-miR-16-5p, hsa-miR-92a-3p, hsa-miR-6765-5p, hsa-miR-6515-3p, hsa-miR-6809-3p, hsa-miR-15b-5p, hsa-let-7f-5p, hsa-miR-513a-5p, hsa-miR-1827,
hsa-miR-1236-3p, hsa-miR-3140-3p, hsa-miR-4753-3p, hsa-miR-1304-5p, hsa-miR-202-3p, hsa-miR-3664-5p, hsa-miR-200c-5p, hsa-miR-155-5p, hsa-let-7g-5p, hsa-miR-15a-5p, hsa-miR-5002-5p, hsa-miR-5571-5p, hsa-miR-550b-3p, hsa-miR-223-5p, hsa-miR-4500, hsa-miR-3908, hsa-miR-98-5p, hsa-miR-215-5p, hsa-let-7e-5p, hsa-miR-497-5p, hsa-miR-6838-5p, hsa-miR-6516-3p, hsa-miR-3924, hsa-miR-526b-5p, hsa-miR-940,
hsa-miR-1255a, hsa-miR-6513-5p, hsa-miR-4458, hsa-miR-193a-5p, hsa-miR-552-5p, hsa-miR-1182, hsa-miR-450a-1-3p, hsa-miR-6716-5p, hsa-miR-4714-5p, hsa-let-7b-5p, hsa-miR-1255b-5p, hsa-miR-1207-5p, hsa-miR-3913-5p, hsa-miR-3122, hsa-miR-195-5p, hsa-let-7i-5p, hsa-miR-511-3p, hsa-miR-1277-5p, hsa-miR-424-5p

microRNA set: NatB complex (GO:0031416)
